Organism: Bos taurus
Source: Gene Ontology annotations
Aspect: molecular function
Evidence codes: IBA biological aspect of ancestor; IEA electronic annotation; ISS sequence or structural similarity

Genes annotated directly (9):
- CDK5R1 (cyclin dependent kinase 5 regulatory subunit 1): enables, ISS; IEA
- CCND1 (cyclin D1): enables, ISS
- FAM20A (FAM20A golgi associated secretory pathway pseudokinase): enables, IBA; IEA
- DELE1 (DAP3 binding cell death enhancer 1): enables, IBA; IEA
- CD40LG (CD40 ligand): enables, ISS
- STRADA (STE20 related adaptor alpha): enables, IEA; IBA
- STRADB (STE20 related adaptor beta): enables, IEA; IBA
- TCL1A (TCL1 family AKT coactivator A): enables, IEA; IBA
- ETAA1: enables, ISS; IBA; IEA

Genes annotated directly: enables, IEA (23):
- ABL1 (ABL proto-oncogene 1, non-receptor tyrosine kinase)
- ALS2 (alsin Rho guanine nucleotide exchange factor ALS2)
- AXIN1 (axin 1)
- CALM2 (calmodulin 2)
- CCDC88A (coiled-coil domain containing 88A)
- CCND3 (cyclin D3)
- CNOT12 (CCR4-NOT transcription complex subunit 12)
- DAZAP2 (DAZ associated protein 2)
- IQGAP1 (IQ motif containing GTPase activating protein 1)
- MAP3K12 (mitogen-activated protein kinase kinase kinase 12)
- MAP3K13 (mitogen-activated protein kinase kinase kinase 13)
- MAPRE3 (microtubule associated protein RP/EB family member 3)
- MLST8 (MTOR associated protein, LST8 homolog)
- MOB1A
- MOB1B
- NBN (nibrin)
- PARP16 (poly(ADP-ribose) polymerase family member 16)
- RAD50 (RAD50 double strand break repair protein)
- SAV1 (salvador family WW domain containing protein 1)
- SLC27A1 (solute carrier family 27 member 1)
- SPRY2 (sprouty RTK signaling antagonist 2)
- TCL1B (TCL1 family AKT coactivator B)
- TGFB1 (transforming growth factor beta 1)

Genes annotated directly: enables, IBA (11):
CAB39, DBF4, DBF4B, G3N118, IGF2, PARP8, RHEB, RHEBL1, RICTOR, SAMD15, TPX2

Further genes annotated to more specific terms (6):
- CCNT1 (cyclin T1)
- CCNYL1 (cyclin Y like 1)
- CDK5R2 (cyclin dependent kinase 5 regulatory subunit 2)
- CKS1B (CDC28 protein kinase regulatory subunit 1B)
- CKS2 (CDC28 protein kinase regulatory subunit 2)
- MNAT1 (MNAT1 component of CDK activating kinase)

GO term: protein serine/threonine kinase activator activity
Binds to and increases the activity of a protein serine/threonine kinase.
Identifier: GO:0043539
Synonyms: protein ser/thr kinase activator activity
Parent terms: is a protein kinase activator activity
Child terms with annotated genes: cyclin-dependent protein serine/threonine kinase activator activity (8)
